# lipoic acid binding

Organism: Mus musculus
Source: Gene Ontology annotations
Aspect: molecular function
Evidence codes: ISO sequence orthology

Binding to lipoic acid, 1,2-dithiolane-3-pentanoic acid.

Genes annotated directly (1):
- Insr (insulin receptor): enables, ISO

Identifier: GO:0031405
Parent terms: is a fatty acid binding; is a heterocyclic compound binding; is a sulfur compound binding
